# hypercholesterolaemia

Organism: Homo sapiens
Source: Harmonizome dataset GeneRIF Biological Term Annotations
Set type: biological term
Association: gene-biological term associations from literature-supported statements describing functions of genes
Measurement: association by literature curation

Genes (9):
LPL APOB MTTP LDLR PCSK9 INSIG2 CETP ADIPOQ GNB3
